Organism: Homo sapiens
Source: Probes & Drugs

Targets (10):
- KDM5D (lysine demethylase 5D): biochemical pActivity 7.7
- KDM2A (lysine demethylase 2A): biochemical pActivity 5.68
- KDM6B (lysine demethylase 6B): biochemical pActivity 5.85
- KDM2B (lysine demethylase 2B): cellular pActivity 7.0
- KDM4A (lysine demethylase 4A): biochemical pActivity 6.76
- KDM3A (lysine demethylase 3A): biochemical pActivity 6.06
- KDM5C (lysine demethylase 5C): biochemical pActivity 8.0; cellular pActivity 6.62
- KDM5B (lysine demethylase 5B): biochemical pActivity 8.4; cellular pActivity 7.52
- KDM5A (lysine demethylase 5A): biochemical pActivity 9.14; cellular pActivity 7.6
- KDM4C (lysine demethylase 4C): biochemical pActivity 6.7

Compound: KDM5-C49 HCl
